Set: H3K23ac H1
Species: Homo sapiens
Database: Enrichr library Epigenomics Roadmap HM ChIP-seq
Set type: genes marked by a histone modification in a cell type, from ChIP-seq
Resource: http://www.roadmapepigenomics.org/

Genes (1263):
DCAF17, FBXL5, MAST2, NADK, RNPEP, MIR367, NES, DCPS, TRPT1, SRRM1, PANK4, UBR4, KIF5B, SYT1, CLSTN1, B3GNT7, YOD1, BIK, PIM2, SERBP1, GATC, PDCD10, PRKCE, URB2, ITSN1,
KIF2A, ZBTB25, LRRCC1, ASB3, NIPSNAP3A, SS18L1, IST1, DDX21, TMEM64, ARL15, EDIL3, NFKBID, HNRNPA3, CHTF8, MDH2, FEM1B, RABGAP1, SHANK3, TXNDC5, SS18, SCN8A, MIR302D, ZNF267, TBK1, PSME4,
SYT6, ACVR2A, LRP2, ATXN2L, ITGA4, CYB5R1, EEF1A1, SLC20A1, NKX2-3, HNRNPK, CMTM6, PDAP1, PHPT1, CBX4, PRDM14, BOP1, SMO, CCNF, KIF20B, ESRRG, DCUN1D1, CORO1A, MOB4, MBTD1, RALYL,
CYTH1, RPS21, FAM186B, ORAI3, ANKRD12, ATP8A2, TOR3A, STAT6, PPP2R1B, ZNF148, NSL1, TGS1, AACS, CHPF2, ANKHD1-EIF4EBP3, PPP1R8, UFC1, SNX32, SKIL, PPP1R14B, MIR302A, KHNYN, ATRNL1, MYRIP, PANK1,
XRCC5, IFT140, CXCL6, TWF2, CYC1, PPP1R12A, N4BP2, HERC4, LGR4, TXNDC17, SEPHS1, RPS13, ABTB1, TRIM52, VPS28, NUP85, VPS35, NDUFS1, HILPDA, CNP, SOX11, OSBPL10, DDX6, SNX13, MTERF1,
KLHL28, GNAI3, EIF3A, ZNF706, NBAS, MYLK3, SLC12A2, ANTXR1, CLIC4, CBX2, KIAA0825, SALL4, PCDH7, CHDH, RIC8B, SEC24C, SLC2A12, EDC4, TUBA1B, DHX15, XPO1, OLFM2, HNRNPD, WDR89, SUPT6H,
TSEN15, CAPZA1, ABI2, RMI1, RNF213, SKA2, BLVRA, GATA6, GALE, GAL3ST3, EML3, LAMB2, OSBP2, CCNL2, KLF13, SDCBP2, GSDMD, PTGES3L-AARSD1, CD109, VAMP1, CSPP1, VASP, DMRT3, PFKM, BRI3BP,
SEMA3B, ST13P5, RARS2, LCA5, CBS, TIPIN, UCK2, PTAR1, RBM25, DRC8, TGFBRAP1, HMMR, AGL, HSPE1, PPIL6, SLC29A2, DSP, NEAT1, DUSP4, HELLS, CTDSPL, ATP6V1A, TM2D2, MECOM, KPNA2,
CPSF3, WDR91, FBXO41, ACSBG1, PDF, ARPP19, THYN1, EBF2, RCBTB2, PLAG1, TRPM7, WDR77, PYY, RAF1, CDCA7, DDX31, CUL7, RAVER2, HOMEZ, TONSL, MBNL1, ITPKA, EEF1A1P5, RPL22L1, RPS2,
ANKRD17, CASP2, USP22, SCLY, ZIC1, PRRT4, TRAPPC4, ERP29, NFAT5, TCERG1, SUV39H2, DERPC, CSNK1G2, RAD51, SLC16A5, MIB1, PGM1, NIPAL4, DUSP19, KHDRBS1, PNISR, UBAP2L, PTGES3, TMEM229A, SUGT1,
OTUD1, CCT4, MME, ST6GALNAC5, RPL7L1, CC2D1B, DEK, INO80D, NANOG, PHF10, RPS5, SPATS2, BCL2L13, ZNF836, RTN4RL2, HSP90B2P, PTPRU, TMTC2, SLC22A23, GAS5, KCTD2, LMTK3, GTF2A1, CASD1, AP3S1,
ARF1, MRPS35, SLC18A3, PTP4A1, HNRNPA0, MINPP1, OSR2, ZNF518A, TUBA1C, PPP1CB, NUP35, FGD6, SMCHD1, TEC, CNOT8, ENPP1, PGF, VAMP4, ACSL3, CCDC51, DNAJA2, MIER3, SRP54, PRICKLE1, CHGA,
SCN4B, HIVEP3, SORD, VSNL1, MVD, ZMYM5, MBD3, GSTP1, SP5, SERGEF, ACADSB, RPS25, EPHA1, RPL22, GPBP1L1, XPA, OAS3, SNX9, HSPA5, CNPPD1, PSMG1, NAGS, TMPRSS2, PACSIN3, ST3GAL6,
TOR1AIP1, RNF186, PAQR8, BCL11A, FOXM1, PRKACB, BTG1, NR2C2, PRMT1, RGS9BP, FBLIM1, BBS4, RIMS2, ZNF853, ADRB3, PHF14, SNHG9, NCCRP1, USP4, PFN1, PDXK, ULBP1, PYY3, ANKRD9, RNF145,
REV3L, FNTA, BNIP2, EPM2AIP1, SHISA2, NANOGP8, DNAJA1, KHDC1, GNAQ, PRDX2, SIK3, ZFP64, ERLIN1, UQCRC1, CRAT, ZCRB1, PPAT, TICAM2, DCAF5, MIR191, BCL2L11, PTBP2, PTX3, SETMAR, NKIRAS1,
CTNNA1, RRM2B, PM20D2, CLIP1, IL23A, CADPS2, MSMO1, INPP5A, TMEM238, AMACR, ASCC3, ITGB1BP1, TBC1D1, RAB3GAP2, IPPK, LAMC2, AK3, KTN1, RAP2B, BCAN, CACYBP, LATS1, SOX10, AHNAK, LRRC1,
AP1AR, CHCHD7, GRIN2A, PPDPF, PTP4A2, GDNF, KLHDC2, PCSK9, EMILIN2, COQ4, DPY19L4, SDF4, KLF15, RAD1, ZIC3, MTHFS, PLCL2, ARMC9, CSNK1G3, ARIH1, ACOXL, ST7, HADHB, NDUFAF3, SAV1,
UBE2E3, WDR6, SCAND1, HS3ST2, ZBTB4, HTRA1, HADHA, HIGD2B, USP12, TP53BP2, SLC36A4, IFNGR2, ATP1B1, TBCC, S1PR5, OSBPL1A, FBN2, LBX2, NIPBL, HIGD2A, NANOGP1, ANKRD13C, NIT1, RNF11, KHDRBS2,
GTF2F1, FABP5, NT5DC2, KCTD13, HDHD2, RAD23B, GBX1, PDE7A, TERF2IP, GLRX5, IL17RB, ARHGAP5, NIPSNAP3B, KCNN2, POU2F1, HDAC2, PGLS, CACNB1, RORA, NOL7, ACIN1, LRRC73, EIF4B, GPR63, ARHGAP26,
NPC1, PEX2, ZNF880, TMEM68, B3GALT6, UFM1, CDV3, ACTR3, TRIP12, BIRC6, SLC6A15, NOP58, FBXL6, ACAP2, SRSF8, SLC25A10, AURKA, CHFR, CLASP1, YAP1, INSIG1, KIAA0753, PSMB1, CAPRIN2, EMX2,
C1QL3, TAF5L, PSMA7, SNHG6, HIVEP1, HSPA9, KHDC1L, RPL24, ALG5, DDI2, AKIRIN2, VEZT, CHRFAM7A, NCOA2, VPS37C, RAB39A, MMP11, BRIX1, CAPRIN1, POLD2, TATDN3, NEK7, UBL7, CHRNA3, DCBLD2,
PHACTR4, PNPLA3, ANKRD27, ZNF207, CRTC1, KBTBD3, AFF4, FZD1, XBP1, DYRK3, TMEM116, ADAM9, SMCR8, ANAPC10, CBY3, TRIL, CMTM7, PRR11, FIGN, ACTR1B, RWDD2A, ZFAND6, LLGL1, PLEKHH3, GGNBP2,
LRFN4, ING2, ZDHHC20, ZNF503, PDE3B, PIF1, MSH2, PDE5A, EFNA1, RPS6, DLX1, CLN8, SMC2, PPP1R1B, CDC27, CDK17, TRIM46, GPBP1, ZNF592, SFT2D3, GPT2, METAP2, RAB34, MMS19, YY1AP1,
ZNF841, NSUN2, PTPDC1, ZCCHC3, ME2, NUMBL, DNAJC27, TJP2, ACTB, GSK3B, TM2D1, ZNF398, HSP90B1, FGFR1OP2, TNKS2, SPRYD3, USP34, ZNF292, ZBTB2, COL25A1, ZNF566, DDX20, HSP90AB3P, MIR130A, FRAT2,
MRPL37, HNRNPA1L2, CHRNA4, ME3, TOP3A, TMCO1, HMGB2, RCBTB1, CYB5R5, LYPD6, CBX6, ADHFE1, RYR2, CCNT2, ANXA7, TFCP2, MYO6, CCM2, MSANTD3-TMEFF1, AKAP9, NANP, KDM1A, STYXL1, TRIP6, PLEKHG3,
LRRTM4, SIPA1L3, C2CD3, CSAD, BMP4, ETFDH, ARHGEF11, EGR1, SYNDIG1L, ACADM, ACTA2, RFC4, CPD, ANKRD29, ACY1, HESX1, CDO1, IP6K3, TOMM34, ZNF644, SLC25A1, TSNAX, STIM2, AKR1A1, BPHL,
PTPN4, BCLAF1, CADM2, OXCT1, HNRNPH3, B3GAT1, KLHL21, COX11, CNNM2, PLXDC2, ZNF607, CGRRF1, KRIT1, TIMM8B, GANC, METTL8, DCTN6, WDR26, DSC2, AADACL3, SNTG2, CRHBP, MT1X, BEND3, HSP90AB1,
RPS6KA4, KAT6B, TSC22D1, PRKAA2, SOBP, NFKBIZ, DPYSL3, ACBD5, EFNA3, SRD5A1, SBF1, ANGPT1, TBC1D15, LRRC8C, DNA2, IGF2BP1, DOCK7, NUDCD2, HTR7, CUL9, SMYD2, RAB12, ZFP36, DLG2, CELF1,
RB1CC1, HNRNPA1L3, RREB1, SNX14, EMILIN3, ARHGAP42, PRORSD1P, NECAB1, GPR150, SYT12, NIF3L1, ACAD8, NDUFS6, PTDSS1, CLK1, HEXIM1, ENO4, RAD54L, TCTA, CAMSAP2, SNX29P2, PHTF1, CAMKMT, ATP2A2, RRP8,
ETNK1, TPRA1, MTF2, ONECUT2, BARD1, SCMH1, RNF139, RPS8, MIR425, MLXIPL, FEN1, SLC20A2, BRPF3, PTEN, BFAR, MYO7A, DAG1, HTR1A, ZMAT3, ARID1B, PPIL3, COX18, ITPK1, AFG3L1P, RPL5,
CRABP2, SDHD, ZDHHC14, BMPR1B, CERS6, DAP3, OTUD7B, CACNA2D1, PALB2, CNOT2, SOD1, BAX, WTIP, RSL1D1, ZDHHC17, EHD4, SRR, ORC5, CHKA, MN1, PRPF39, APOLD1, RPL15, NPM1, PPARA,
MRPL53, TP53INP2, ST13P4, HSF1, DNAJB6, TOMM20, EIF5, SUPT3H, ADORA2B, HERC1, MSL2, PAPSS2, ZBTB35, ADAM23, ALG6, CEP78, SCYL3, MAP2K7, CLCN2, TSKU, LRPPRC, GALK2, LPAR1, CISD3, ZC3HAV1,
MAP4, GANAB, SENP6, SLC4A11, VAMP2, MORC3, IQGAP2, SSX2IP, DLX4, LAMB1, F2R, WNK1, GJB2, PCNP, OGFOD1, KIF2C, SLC6A20, BCL7C, PCDH1, EEF1B2, BICC1, TIGD4, COXFA4, DUOX2, ADO,
ATOX1, NOTO, GFM2, FBXO5, FAM124A, DNAJC3, CCNJ, SLC30A1, PAFAH1B2, RPS12, COPS2, MATN3, FBXO44, SLC6A6, SAMD10, CMPK2, NSUN4, XPNPEP3, ZNF580, PCM1, TPX2, TAF15, ZZZ3, ZCCHC2, FBXO48,
MIOS, CDC42BPB, RNF168, USP49, MIR137, ANKIB1, STRN3, FAM20A, ZBTB37, ZC3H12A, DCTN5, PSAT1, KLF4, TNIP2, IRF2BP2, GTF3C6, JOSD1, ARL6IP1, OTX1, MIR92B, EPHB6, DBNL, TRAF2, UBTD1, ALDH3A2,
FBXO30, PITX1, KANK1, SLC27A3, SYT9, ABCE1, PRKCH, KPNA6, PRKRA, SRSF1, KDELR2, PDS5B, ZNRF3, TRIM13, AGPAT5, ASXL3, FBXO36, COL15A1, CBX5, CACNB4, ANKRD28, PLOD1, HEY1, ACVR1B, USPL1,
MT2A, CCDC134, TGFA, CA11, TMSB10, ATG16L2, HMGCR, SEC11A, MRPL18, FZD6, MRS2, CTSC, RBMS1, RPL38, WFIKKN1, ST13, PHLDA2, SLC35F2, NUDT21, RB1, ZNF740, ANKS3, ATAD5, TNNC1, ATG12,
MYPOP, EPC1, PIGP, ZNF24, ULBP2, ESRP2, OSBPL8, DNAJB1, CBLN3, HNRNPA1, SNORD82, ZWILCH, GGPS1, TBP, NAP1L1, ARHGEF12, BTBD7, AZIN1, PCBP1, PAX1, DNAAF2, CLMP, ACTA1, HES6, CHRNA7,
NSRP1, SMAD1, HSPD1, HPS6, SOX12, RNF4, PKIA, GORASP2, RSBN1L, SPIRE2, GULP1, XKR8, PROC, COX7C, PRDX1, SOX21, GMPPA, NCKAP1, ARL6IP6, HIPK3, PPME1, AIDA, ETS1, PDIK1L, PREPL,
ZBED5, STEAP3, HMGCS1, BLVRB, CTDSPL2, TMEM237, AFAP1L1, USO1, PRKAR1A, ZNHIT6, MBLAC1, SIGMAR1, SLC39A13, DBNDD2, CDKN2A, SLC1A1, NLGN1, MREG, PFDN2, C2CD2L, CFLAR, DRAM1, FRAS1, DUOXA2, TMEM60,
KDM5B, PRDM13, TSLIG3B, BZW1, RHOA, MMP14, MDFIC, CSTF1, CALR, ZBTB1, NSA2, SMG6, TRAF7, OGT, TAOK1, HTT, POLR2A, MAPK8IP3, CXCL5, HSPA4, EID3, MLH1, CAV2, LNX1, HSDL2,
PGM2, CUL1, SPECC1, SLC2A8, BEND6, HSPH1, MMADHC, TTC3, UBR5, FAM162A, CCT8, GAL, HMCN1, ACP6, TBL1XR1, SOX1, ARFIP1, CBLL1, P4HA3, TPT1, RALBP1, ATP8B1, PPP3CA, TMEM87A, PIKFYVE,
FNDC3A, RNF146, CLYBL, CEP152, FAM161A, SGCE, NSD1, DUSP2, CERS4, SCNN1A, MB21D2, RANBP1, GPR162, RPN2, SIRT5, TRAF6, RBM26, PAICS, RPL4, WDR48, AP3B1, SFI1, GJC1, CPXM1, PPHLN1,
STRADA, CDKN2AIP, RNF135, CCDC138, APLP2, BROX, LIMS1, GREB1L, SMARCE1, MIR423, TMEM38A, FKBP10, DYRK1A, SOWAHC, PPM1A, PRR12, PAIP2, CNOT10, PLEKHA3, DCP1B, RPS3A, IKZF5, MAFG, WDFY3, RPP38,
PFAS, DNAJB9, CBLL2, FZD8, DSG2, GPR149, HP1BP3, FOXE1, RPL21, VEZF1, NMNAT3, KCNMB4, EIF4G2, CDH11, LNP1, MRPL44, SNX29, ZNF516, LSM12, ST7L, KCNG3, ERCC3, ZNF655, CYP1B1, UBE3A,
CEP63, GLG1, ARHGAP12, SLC25A24, NUDT15, PARVA, OSBPL11, TMEFF1, ARHGAP40, DLGAP1, DCAF8, ARAP3, RRAGA, RAVER1, FOXH1, MRAP2, ATAD1, NAGA, MBOAT2, EEF1G, CCNL1, FOXD3, SP4, RELL1, PGAP1,
CTSF, P4HTM, RIF1, PRDM10, ORC3, NOP56, PEG10, NPM2, INTS8, MMD, ZNF8, NDFIP2, DMTF1, DNAJC13, CELSR3, TRIAP1, RGMA, FANCC, BUD31, STXBP4, UNC79, LEMD3, EOMES, ACAP3, SREK1,
SRM, FZD3, MRPL12, ERLEC1, NFYB, MMEL1, FBXL4, DALRD3, ATP6V1C1, HPS5, RNF34, ROM1, MOV10, NUDT22, FBP1, MALT1, SPAST, ULBP3, ZSWIM5, PIP5K1A, ORC6, CNNM1, SMPD2, GPR75-ASB3, CTCF,
RGS2, TNFAIP2, PLEKHA5, NCOA3, CDC37L1, GLT8D1, CDCA7L, PDP2, SPCS1, ANAPC13, COL24A1, NTN1, TCEA3, NOLC1, LRRC24, SPTAN1, NCAPD2, ZNF146, RXRA, WSCD1, REEP3, CLN6, COL8A1, TMEM126B, TRUB2,
EIF3J, SYNCRIP, GTF2H1, RSL24D1, ABHD3, RUNDC1, ANKHD1, FABP5P3, PSPC1, RANBP17, APLF, SRRM2, MADD, KRCC1, UTP18, TRPC1, TXNDC12, NRG3, PCDHGC5, HOXD13, SLC3A2, HSPA8, TPT1P8, ILK, GON4L,
AARSD1, FAF2, ALCAM, LRRC8B, ZNF260, NT5M, SLC35E3, PJA2, CRYZL1, AASDHPPT, HRAS, SENP1, LGALS1
